Organism: Homo sapiens
Source: Harmonizome dataset ENCODE Transcription Factor Binding Site Profiles (part 2 of 2)
Set type: transcription factor binding site profile
Association: gene-transcription factor binding site profile associations by binding of transcription factor near transcription start site of gene in cell line
Measurement: transcription factor DNA-binding by ChIP-seq

Genes, continued:
FBXO11 PDIK1L DLG1 CEP97 PIKFYVE EIF5B TRIB1 RDX CEP135 ANKRD37 PPP6R3 ZNF567 PPRC1 LRRC27 SOAT1 MGC72080 UBA6 AVL9 CCNL1 BRMS1 LONP2 SCFD2 SEC11A EEF1A1 RNF166
TM9SF2 NUP50 ATP6V0A1 ACAP3 FIRRM CRH E2F7 CAGE1 GOLGA2 NKAPD1 MAN2C1 EIF2AK3 RECQL TNIP2 IFT81 PTRHD1 HYPK IFT57 TPRG1L RPLP2 CDKL3 FKBP3 BCAS3 SNRPA1 SEC61G
EXOC8 FAN1 LOC100294362 MOB1A SLC29A3 PIMREG SYPL1 TENT2 ERP29 HMMR TNRC18 AP3S2 ZNF160 SNORA71E WDPCP MBTD1 SHMT2 BLM RAB35 CCDC83 HAUS2 ZNF473 PKM LPIN1 RPL23A
ZNF207 ANKMY2 PHF1 GANC SSR3 SUGCT GADD45A SMARCC1 CHMP1B SLC6A9 NR4A3 ZHX1 NHLRC2 CDCA7 DRC10 MCM6 ERGIC2 ADAT2 KNSTRN NACC1 COPA NTHL1 ISCA2 WIPI1 DKK1
DIS3 ZNF790 KLHL21 TIGAR TMEM41B MTX1 CCDC28A EIF4A1 CYBC1 FBXO22 RPUSD1 DNA2 MIGA1 SLC38A12 UGGT1 CUL3 PSMD8 VPS35L MRPS26 KIAA1143 CCDC18 SUPT5H RARS2 SPATA4 ZSWIM8
PLAG1 ZMIZ1 FSIP1 BPNT1 ATP5PD TTK FANK1 KARS1 EIF4A3 MCM8 HINT1 THOP1 MIX23 PEBP1 EMC3 NUDCD3 SLC17A5 BAG3 SPAG5-AS1 EPC1 NFE2L1 GINS2 RNF19B CENPP PTPN1
HPS5 PAFAH2 DNAJB6 DXO DNAH2 CRY2 DVL2 EHD1 SLC25A11 CYP2R1 CCDC126 LOC441666 TNFRSF21 RP2 TRPM7 DDX55 LARP7 NEMP1 TRIM4 GAS5 HIPK1 SFXN2 ZFYVE28 RFC2 NUP85
DPF1 RNF214 B3GALNT2 FRMD6-AS1 PLEKHA8P1 SPTY2D1 MACO1 TERF1 NSDHL PCYT1A HADHB COX10 RBM34 FEN1 FBXO36 HOXB8 SNHG9 IFT20 MAP4K1 SNRPC IPO7 ARL13B NCK1 AHI1-DT UROS
RING1 CFAP119 TMEM50A P4HB ANKMY1 MORN1 HAUS8 SGO2 LRIG3 ZNF718 IRX3 RNF13 SESN2 SYNJ1 CALM1 TUBE1 TOMM6 PTCD2 EDN1 BUB1 FAM114A2 TBC1D19 MIPEP RPUSD2 NT5DC1
SMIM5 BBIP1 FBXO8 FAM221A SNX4 POLR1E ITGB1BP1 MIR3655 RAD18 TAOK1 CDK11A PCMT1 C17orf75 C2CD2L SNORD49A CCDC121 WASHC2A DPY19L4 AKIRIN2 RPS13 MRNIP C6orf89 VPS4B MAFF RINT1
ZNF107 AGFG2 SLC35A5 ZDHHC17 PANX1 NQO1 ABCG2 MYCBP2 NLE1 HINT3 ZPR1 APIP NOP16 NDUFAB1 MIR3143 DNAI3 HCFC1R1 USP15 WDR45B MAPKAPK5-AS1 RRP8 ANAPC13 RBM7 CD2BP2 ZNF761
COA4 ZNF451 POLQ DNAJC30 SNAP29 ZNF837 EFCAB11 ZWINT NUDT19 MAD1L1 MRM2 ZNHIT3 ARMC2 USP45 NDRG1 INPP1 TP53INP1 PPCDC CEBPB XKR7 SRSF7 SNORD50B ZNF517 STK39 WHRN
KLHL4 CDK19 H4C4 TMX1 HSP90AB1 CTSD ARK2N NAA40 AGTRAP TAF9 CAST STAT1 ARF3 ZNF605 TASOR2 ENDOD1 NOM1 CALM2 SERPINE1 FRAT1 GTF2A1 ZKSCAN2 TCHP TRIM8 ASH1L
HIGD2B PHLDA2 TIMMDC1 MASTL SHOC2 NOP10 ZDHHC9 RRP12 SELENOF DNAI4 DIP2B MAPK8IP2 EIF2B5 MON2 RMI1 PSMD13 BUD31 SGF29 YWHAE ATP11B EOLA1 SNRNP25 TRIM21 TMEM258 SNORA81
LRSAM1 TBPL1 EPB41L4A-AS1 PPIG MIR7-3HG GPR137 ZNF571 CDR2 ARHGAP17 CDK11B TMEM120B CYP20A1 DNAL1 HNRNPDL PLOD2 FBXO24 CFLAR DHDDS WDTC1 FBXO30 CFL1P1 RNF141 SIRT1 SEPSECS ACOX1
TMEM177 HNRNPUL1 PAIP2B ANKS3 CCN1 FLVCR1-DT CHORDC1 CDK2 NUDT1 HTR5A MSH3 SNAP23 ZNF688 COQ10B PIGU COG1 ERV3-1 CENPF TPM2 PSPH ARCN1 CRIM1 CEP44 VMA22 CCDC32
DUS4L DIMT1 TTI2 RACGAP1 TMEM116 UBE2C ANKRD27 ZNF165 TEAD4 DLG2 KCNMB4 EXTL2 NCOA4 C2CD3 TUBGCP5 HBS1L LOC648987 RGMB GPATCH1 SNORD44 BAG1 ANKRD49 MYH7B GTF3C2 SCAMP3
FBXL3 MYO6 PAWR ZNF202 SERBP1 ATP6V0E1 IQGAP3 ZNF680 G6PD POLR3F DCUN1D3 CFAP57 TMEM59 BABAM2 ATG16L1 FBXO48 SGTA ZNF829 TRAPPC14 CHP1 TXNDC16 RBM19 NSUN3 PPP1R15B WBP2
MIR663A DYRK3 TATDN3 LIN9 NDUFA7 LACTB2 AUNIP SPCS2 NCSTN KLF2 SNORD4B COMTD1 GOPC CCDC85B ATR TIMM10 SP4 CCT6A2P TMED3 TTC32 RASSF3 HARS1 PRXL2A TCTN1 MAIP1
TIMM21 GARS1 WAPL DNAJC2 LOC644961 ZSWIM6 MTR PRMT3 IGBP1 CREBRF OAZ1 LENG8 SPPL2A ANXA7 PDIA4 BRAP CSNK1D SNORA57 VTRNA1-1 UTP4 PLEKHJ1 ZNF724 CNP SEPTIN9 TJAP1
CCT4 METTL15 ZNF557 TUBA1B POMT2 ERRFI1 DHRS1 SLC36A1 H2BC5 DNAAF11 ZNF394 E2F1 SNORD15A RPL31 ELOVL2 DPY19L2P3 NOP58 NDUFA5 CTNND1 GPRC5A PLSCR1 ATP5MG DOP1A COPB1 DDX39A
C12orf57 SMC3 MCM3 TMEM129 NEK7 TLE4 POLD4 SLC38A6 CDK5RAP3 PSMB2 ALG9 AP3S1 HNRNPAB H1-3 CETN2 MBLAC2 CPAP MFSD8 INO80B-WBP1 ANKRD40 MIR4781 USP8 CHEK1 SLC3A2 TRIM59
POLR2L ZMYM1 S100PBP GARRE1 ZNF622 MOB2 FBXO32 SNRPD1 ACD NPLOC4 SNORD28 SLU7 SNORD61 RPSA2 ASPHD1 HEATR5B USF3 TP53I13 SDHAF1 TMEM127 PRKAR2A STAT3 RNF40 FLJ44511 INCENP
RRM1 ADRM1 PRDX3 DENND5B RPL36A-HNRNPH2 RNF11 NME1 TRIM37 NSMCE4A RETREG2 LENG1 UNC50 PDPK1 COX7A2L YAP1 LLGL2 NCLN TIPARP TPP1 NAB2 DAAM1 GAD1 OSBPL8 HIVEP1 IFT80
CENPE ABCF2 LOC100288911 RGS5 RIN1 TK1 LYRM4 WASHC2C BCL6 ATG5 RPS2 ELP2 SAP30L ADPGK ZNF793 CNOT8 LARS1 FAM89B SPDL1 ARID2 CENPW ENO4 H3C4 LIPT2 LAP3
PATJ PGBD4 MAP3K10 VPS11 TES CYP51A1 RIOX2 ARL6IP1 WEE1 MITD1 MIR22HG THRAP3 TFCP2 SNHG12 KAZALD1 DCAF6 NIF3L1 TOP2A SPEF1 METTL4 SNORA3A TSACC WT1 RAB34 BCL7B
SLC25A40 LOC100506207 WDR82 RPS28 MRPL28 SERINC3 VGF PMS2 RRP15 ACTB MEPCE NFX1 CCDC82 WDR75 TRAPPC6B DZANK1 KCNC1 PPP1R42 NDE1 VEZF1 MRPL33 FOXQ1 EIF1 PDAP1 USP3
UBN2 NCAPD3 FRAT2 CNOT2 VCF1 UCP2 CLPX MTHFR RHEBL1 PTPRH ZNF282 RHBDD1 ARHGAP19 WDR62 HSDL1 HEXA-AS1 KAT7 MARS2 FARSB EXOSC8 SPRYD7 SHC1 YARS1 B3GNT5 SLBP
GPATCH3 CUL5 DENND4A OAT UTP25 MZF1 STX10 UBC MRPS16 YY1AP1 BLOC1S1-RDH5 TIMM50 PCLAF MIR1181 EIF2A STIL NKAP AZIN1 CCDC157 SNX14 MIR4678 MRPL53 PAAF1 PDCD11 DNAI7
SLC52A2 JMJD4 E2F3 KIF18B CDC45 RRAGC SMAD4 OIP5 VPS41 CDC6 EIF3E RSBN1 MTHFD1 MIR324 HELLS DDX5 TRIM25 LPXN ARHGAP21 TRERF1 ZNF396 ZSCAN16 NFS1 LZTS2 IMMT
NEIL3 FBXO27 ZNF568 TLCD1 RBBP5 ROPN1L HSPA5 MTRFR MIR3652 WDR3 KIF11 CENPQ TRMT5 SLC38A9 SART1 FNDC3B BFAR COG4 CASZ1 LINC00313 LOC728613 LOC440700 STX18 MOSPD2 SIRT3
EXO5 PTPN14 IL1RAP ZBTB5 TRAPPC4 ZBTB40 STK3 C1orf52 EHBP1L1 NUP98 MYADM MORN2 IARS2 SAT1 GSS WDR36 IRAG1-AS1 ERCC3 RB1CC1 ELL3 FOSL2 LOC441242 VRK3 ZBTB17 MLH1
NDUFC2-KCTD14 TCOF1 DNAJA3 POLR2I YWHAB ANKIB1 LAMTOR2 UBA2 MELK RNASE4 PEX3 MIR2277 FAM185A CNDP2 ELOVL5 PITHD1 ZNF76 RTL8C SLC66A2 PGAP2 KPNA2 TRPC4AP SGO1 H3C10 ANKFY1
SLC25A19 KIF23 C11orf24 NEGR1 TKT SLC35F5 CTSA RPS5 LOC554206 DCDC1 MATR3 ZNF90 ICAM1 TAX1BP1 TEFM MFSD1 STK17B AHCYL2 PCNP DYNLT2 KLLN RAD51B BCL10 CSE1L SYDE2
CASP7 WARS1 SLC35E1 POLR1F CRIPT C19orf25 EIPR1 RAB23 MBNL1 ACOT8 ODC1 TRPT1 ABCB10 ZNF497 C10orf88 C11orf71 TOMM40 H2BC3 HTRA2 IQCC AMD1 RFC3 RASA2 H1-4 GYG1
ZNF184 SLC12A6 TTF1 LOC339874 LRCH3 NAA38 PAOX BIVM JPT1 ZWILCH PPP4R1L GFPT1 TROAP DHX33 MDK PXDC1 CAPNS1 VAC14 COX19 COA1 MRPL32 RNASEH2C ADAMTS15 NACA KATNA1
ADSL UBOX5 ACAP2 SHLD2 MIR3687-1 CWF19L2 PDE10A NUMA1 TNFAIP1 CDKN1C PAN3 SLC12A7 SWI5 TIMM8A DEPDC1 SP3 DDIAS TM2D3 ARL3 RPS24 KLF5 ARPC1B ENC1 CCNI CCNE2
PPME1 VAT1 ZNF461 FRG1 FTL MYBL1 RNF125 SNORD42B MRPL27 HNRNPF TMEM234 TTI1 SLFN13 GPRC5C MMUT PSMD10 GPR137C AP2B1 TXNL1 DCAF16 ERVK13-1 TRAPPC13 ZNF786 LGALS1 MRPS21
TRUB2 SLC25A38 SNORD55 TMEM39A H2BC15 LEMD3 CHTF18 ABCA5 COMMD4 TCAF1 STK4 PPIB PANK3 SERPINI1 SLX9 CEP15 DCTN5 GPBP1 DHCR24 GRK4 ARMCX5 ADPRS PTGER4 IFNGR1 TMEM167B
TTC41P KRT19 UBR4 XRCC4 CEP57L1 PPP1R12A FAM199X DAP3 MICALL2 IST1 SAR1B PTK2 SLC22A4 EIF2B2 SERTAD2 XRCC3 SYS1-DBNDD2 H4C16 JRKL NCAPH2 SMPD1 MIR3944 SLC39A1 IFT38 SNORD54
PDSS1 MBD6 RCE1 SNORD77 ASXL1 IDH1 PEX13 STYXL1 PRPS1 FAM229B FLVCR1 DRC8 CPNE8 ZBED5 EXD1 CABIN1 DYNLRB2 STK40 ATIC LOC100130451 SUV39H1 LRRC57 HPD ATP5MC1 EMC1
RTN4 GINS1 H4C5 ZDHHC24 ANLN ATF6 BCS1L PPP4R3B ALG10 PC SDCBP DIP2A ZNF816-ZNF321P HOXB6 MBIP SRGAP1 LOC100506023 FGFR1OP2 ECHDC2 KDM2B PRPF38A L1CAM ZFP91-CNTF LOC100130987 ELOVL1
WDR35 PI4KB SRPK1 RPS7 ZC3H8 TOMM34 CEBPZ CDC20B STIM1 WDR25 HNRNPH3 PSMC2 SPAG8 CENATAC MEX3C GCC2 STMN3 POLR2K CENPS DNAJB11 CHLSN H3C1 MIR663B TTBK2 TXNDC17
SARS2 CERT1 RAPGEF3 SUCO MRM1 HDAC2 SLC38A10 NDUFV3 ABTB2 PLEKHB2 MIR762 FANCM TIPRL ZBTB11 CSNK1G1 LRP8 LOC642852 LAS1L LRCH4 DLGAP5 FAM135A WT1-AS ZNF430 CCPG1 MMAB
EZR SLC39A3 KANSL1L STK38L HADHA ASL EIF4E2 RSPRY1 ITSN2 MVP SNHG32 TSPAN15 SDHAF4 IGF2BP2 HARBI1 ZBTB4 HELQ HAT1 GLCCI1 ZNF512B PHACTR4 CDT1 PBRM1 CDC20 POP5
PCOTH KLHDC10 GSTP1 MYLIP DNASE2 PABPC1 MNS1 MOK AAMDC TMEM39B PIERCE1 SNORD26 SLC25A46 EXOC2 DOCK1 ZNF565 TUBA1C COPS2 HACL1 TFAM ZNF740 TIGD1 LYST OSGIN1 CNOT9
STK11IP MRPL30 CDCA5 HERC1 ZSWIM3 PLK4 HARS2 VTI1A GON7 MTNAP1 FERRY3 MTBP DARS2 POFUT1 NEK11 TXNIP KIDINS220 CFAP53 HPS1 PAXBP1-AS1 DHCR7 RPL23AP7 AGGF1 EEF1AKMT3 TRA2A
SNORD18A CNIH2 ZC2HC1A BORCS5 EMC7 MEIS1 BRD9 TMEM179B FBXO15 ACO1 H2AC17 BRCA1 CENPK EFHC1 STK36 XIAP NUDT2 VPS29 HSPA9 MKI67 PPP1R15A SLC38A2 JMJD7-PLA2G4B ANKRD24 MBNL2
DCXR MARCHF7 PLA2G15 TSEN34 MEX3A TMEM230 PKIB VBP1 BASP1-AS1 APOM KICS2 RBM39 EME1 TMEM167A ZNF595 RAD54B BANP NME7 LRRC46 KMT5B CHFR HUS1 ZNF503-AS2 RPL12 DSN1
ENOPH1 MED20 SFT2D3 STAM2 LOC644656 KANSL2 MRPL43 CFAP210 SLC25A51 SEC63 SYF2 FBXL20 ANXA4 ANO6 MCCC1 COX17 RPS27L DUT ZDHHC6 DDX51 HERPUD2 ABHD18 EFNA5 NOL8 SPSB3
BAD BACE1 XRN2 CDC42EP4 WDR81 ARMCX5-GPRASP2 SNRNP200 DBI MOB4 ORC6 XRRA1 ASTE1 SPAG9 TTLL1 LOC401052 NPC1 RIOK3 RBMX SNHG3 NAA20 ALKBH4 GSTZ1 ARF4 CENPH TCEA1
SLC35B3 CISD1 TMEM126A BBS12 GNG12 RNF113A ACADSB RPA2 NBAS SNORA44 TBC1D23 COQ7 CNOT4 IGF2BP1 MSTO2P RPL26L1 EPS15 H2BC4 SDK1 EXOC5 DNAJC9-AS1 TMEM62 SZRD1 DHFR ZNF142
SCN3B NDUFC2 TEN1-CDK3 SNORA48 SFPQ PEX12 SNIP1 SPICE1 MRE11 URB1-DT CCDC50 CAMKMT MYO9B POLK TCEAL1 CHAC1 PCF11 VASP MYO18A ARID4A VAPA KPNA5 NFU1 ZNF398 H4C3
SHQ1 GSTO2 CRTC2 ASB8 ORAI3 LOC646626 RPS9 IGF2BP3 CENPL GDAP2 SECISBP2 ZNF74 STMP1 IER3 RPS12 MCM2 METTL1 TBCB FCF1 FBXO28 OSBPL9 KCNB1 DLK2 GCDH MPC1
ZNF425 PSMD9 NCOR1 PKN1 H2BC17 CRYBG1 FYRD1 FBF1 MALL PTGR3 BMP6 ZCCHC3 SMAD6 MAPK6 DCLRE1A FNIP1 TSG101 ARHGEF39 ANKRD28 CA8 PMM2 CDC42SE1 SNORD49B PNPT1 UBR3
ATP6V0A2 IFT56 CWC25 PPM1B FASN MINPP1 LRRC59 FAM13B STUB1 RWDD1 UQCC3 LOC100132356 POLD3 ZNF736 DDIT3 OIP5-AS1 ZNF570 SNHG4 EDC3 AREL1 BRIP1 COX14 ETFRF1 CDC14A H4C13
GK5 GNL2 C22orf23 CBX3P2 SGPL1 CORO1C ATF2 NDUFB3 SNAPC5 USP47 BET1L INO80B NEURL2 SNHG1 UNC13B AP5Z1 RBM27 RCOR3 DNAAF3 SRSF10 FBL RPL36A KHDRBS1 EPB41L2 ADAR
COMMD1 VEGFA YARS2 FSCN2 SLC25A14 EPM2AIP1 CBX5 HOXB2 MARCHF8 CTNNBIP1 CBX3 PIAS3 DENR GTF2F2 NDUFS7 DNAJC27-AS1 VSIG10 IMPA1 SARS1 GPN1 EEF1AKMT2 SIK2 SNF8 WDR93 MRPL12
PUS7 CCDC57 CFAP184 HNRNPA1P10 MICU1 H2AC20 TMEM123 RABL2B TSPYL1 NUF2 USP30 FARS2 DNAJB12 WDR19 COPG1 YIPF4 MLXIP GPD2 NBPF1 UROD CSPP1 H2AC13 H2AC4 NXF1 WDR27
UBALD1 AP3M1 HECTD3 RECQL5 TRIP12 RMI2 DHRS3 TWNK HEXA NUSAP1 VCP CARF ARB2A LDLR SLC30A6 CHRAC1 BICDL1 ANKHD1 PLAGL2 CCNA2 NEK1 PDSS2 MRPL15 EXOSC5 MICOS10-NBL1
CSTF1 PAIP2 NDUFS6 RABGEF1 PRKCA MIR4716 C7orf57 SUPT3H PDE4DIP CHTOP VDAC1 SSBP2 KHDC4 ANKRD13B AFAP1L2 RSAD1 CCDC34 HAUS3 KIAA0825 LARP4 CRCP FBXW9 ETV5 KBTBD6 KMT5A
SF3A2 CKS2 CDKN2D FIG4 C6orf52 TMED5 NGRN DIABLO DNAAF9 DDX6 RNF145 SKA3 MRPL55 FKBP9 NOTCH2NLA CARS1 DARS1 GCN1 LRRC47 ECSIT TIRAP CCT3 MINDY2 H3C3 CYC1
YME1L1 SETD4 H1-0 MED8 ABI2 CNPY2 PUSL1 MZT2A FBXL18 MON1A SNORD30 SAMD10 CFAP46 RFC4 PPP1R21 CREBL2 TMED9 CNIH4 LOC100506713 TXNL4B PA2G4 H2BC21 SH3BGR POLR1H CRELD1
CHMP5 NPM3 NAPA C5orf34 DPP3 UEVLD LPP SERP1 RNF168 LTO1 PUS3 WDR90 RIF1 RBL2 TDP1 TMEM260 ZNF436-AS1 ZIC2 LACTB TRAPPC12 XRCC5 CEP70 LARP1B LSG1 TMEM14B
SYS1 ZNF100 BZW1 UBIAD1 CRY1 SNORA16A NIPSNAP2 RCC1 SNORD22 THADA EIF4A2 H3-3B MIR3193 MIR4651 BAHCC1 CKAP2L LRRC58 QTRT1 F2RL1 INO80 ATG4A RAC3 ACTN3 TRAF7 MCTS2
VOPP1 FANCI GRN ATAD3B STARD3NL TAOK2 ING1 ERCC5 TUFM HES3 SNHG15 BDP1 LOC100129518 TMEM161B HEATR1 MARCHF5 ST3GAL1 POLR3A STOML2 GTSE1 PI4KA ZNF682 PASK COG7 RPP25L
MLF1 MYC HNRNPL SNORD12B ASPSCR1 FAAP24 CEP57 FOS RPL10A PRPF19 FIGNL1 REXO2 ADAM17 MVK DCP2 SOX12 BTAF1 TIAL1 UNC45A MANEAL C9orf78 TNS3 MIER1 LMF2 DRC9
STAU2 TAF6 CDC25A C11orf68 ZMYM6 SAMHD1 ABCC1 RPL4 FOXJ1 SNORA52 CMSS1 TFRC TCP1 MYBBP1A ARV1 GPATCH2 ZNF726 COQ9 TERT RPS23 PRDX1 SNRPF ERCC8 TRAPPC6A WASH2P
ARHGEF12 SRP54 C1orf159 RND3 TMEM9B NASP KATNIP NOL10 LIN37 NARS2 NSMCE2 PLEKHF2 GULP1 WDR73 KMT2E COG5 MIR193A VPS26A TTC9C ZFC3H1 MCM3AP-AS1 AKAP1 LIN7C PPP2R5B METAP1D
LOC100630918 OGT HNRNPUL2 HEG1 NECAP2 PSMD11 CYSTM1 IKZF5 JAG1 PPP1R9B NCBP2 ZNF292 ABT1 DSE ERLIN1 PHLDA1 PLK2 CABCOCO1 RAB1A CCDC186 PRPF40A INPP5K SEC23IP HPCA INTS2
MCEE CD55 MED13L LOC100289230 GGH RNF207 LOC150776 H1-2 KLF6 BIRC3 SCLT1 GFM2 RSL1D1 CEBPG MIR425 APLP2 GTF3C1 ALKBH6 TIPARP-AS1 ESRRA DUSP5 MTF2 ASNS RPL6 GMEB2
AMIGO2 GLCE SUMF2 TMEM126B UBE4A BAZ2A UBE2T LINC00472 DRC3 ERMARD PCSK7 LRGUK CYFIP1 IFT70A USP49 ALMS1 LDHA G6PC3 DYNLT1 MAP3K7 SLC12A9 ARIH1 ACAT2 PRKCE WASF1
IQCH ITGAV SDCCAG8 EIF1AD MAP2K1 FAM174A VPS39 RPS20 MT2A SBF2 GGCT GSTCD ZNF527 VIPAS39 EXOC3-AS1 PRPF4 BUD23 PAXBP1 EIF4G2 FAM110A EPDR1 MIR196A2 IDE KNL1 CCDC90B
M6PR BTD MIR3184 MIR3175 STX5 RABL2A ABCC10 MIR423 PSME3IP1 UTP20 UQCRC2 RDH10 CCDC146 SNRNP40 UBQLN4 CCDC86 SNAPC1 RNF121 UFL1 NUP93 DYNC2H1 FKBP2 POLR1B SQLE STC2
TTC14 HP1BP3 PAFAH1B2 PRIM2 ECH1 CDK4 ANKRD26 MIR4522 MTCH2 FAM151B MIR484 TTLL11 BRD8 SYT5 STOML1 RSPH1 ARMC8 CDK10 DCAF4 AP4M1 NPAT CLTA MIR4530 DNAJB5 ZNFX1
COPS9 ATG9A FHIP1B TRIM23 BMS1P4 HIBADH LNPEP UBR5 SKIL POGLUT3 HILPDA CYB5D2 USP13 RNF216 ZNF566 RPF2 SSR1 NDUFB2 PPP1CC CASKIN2 GRAMD2A ITPR1 HPS6 NAP1L1 SHCBP1
CDCA3 ABCB8 PROSER1 PIK3R3 RNPS1 TOMM70 TBC1D8 TMCO1 STAMBP ZNF581 CDC37 BBS4 LYPLA2 BRIX1 SNHG29 ZBED11 GPRASP3 FSAF1 NDUFAF1 TXNL4A SIRT5 RPS3 MED13 MLEC SRSF11
ANAPC7 STPG1 TACC3 TMEM248 MDH1B INIP TRIO CEP89 AGTPBP1 SINHCAF MSH6 NADSYN1 POC5 ARHGAP11A SASS6 URB2 UBTD1 LSM5 ZCCHC7 MCTS1 SEPHS2 NLRP14 ATG13 ZFP30 CNKSR3
PDE8A DFFA FAM111A AASDH NUP160 TCEANC2 XKR9 SWAP70 RMC1 MIR4784 DHX57 LPP-AS2

Set: SIN3A_Panc1_hg19_2
